Gene list: GOBP_REGULATION_OF_PHOSPHOLIPID_TRANSPORT
Species: Homo sapiens
Database: MSigDB 2026.2.Hs, GO biological process
Description: regulation of phospholipid transport
Exact source: GO:2001138

Members (16):
ABCA3, ABCA7, ABCB4, APOA1, APOE, ATP8A2, CDC50A, CETP, DBI, FASLG, PITPNM2, PRAP1, PRELID1, RPL36, TRIAP1, XRCC4
